autoimmune pancreatitis
Rattus norvegicus, Alliance of Genome Resources disease annotations

An autoimmune disease of endocrine system that is located in the pancreas.

Identifier: DOID:0040091
Synonyms: Idiopathic Duct-centric Pancreatitis; IgG4-related Pancreatitis
Parent terms: is a chronic pancreatitis; is a autoimmune disease of endocrine system
Evidence codes: IEA electronic annotation

Associated genes (3):
- Ca2 (carbonic anhydrase 2): implicated via orthology, IEA based on CA2 (Hsa)
- RT1-B (RT1 class II, locus B): implicated via orthology, IEA based on HLA-DQB1 (Hsa)
- RT1-Bb (RT1 class II, locus Bb): implicated via orthology, IEA based on HLA-DQB1 (Hsa)
